Nevus sebaceous
Homo sapiens, Human Phenotype Ontology gene annotations

A congenital, hairless plaque consisting of overgrown epidermis, sebaceous glands, hair follicles, apocrine glands and connective tissue. They are a variant of epidermal naevi. Sebaceous naevi most often appear on the scalp, but they may also arise on the face, neck or forehead. At birth, a sevaceous nevus typically appears as a solitary, smooth, yellow-orange hairless patch. Sebaceous naevi become more pronounced around adolescence, often appearing bumpy, warty or scaly.

Identifier: HP:0010815
Synonyms: Naevus sebaceous; Organoid nevus; Sebaceous mole; Sebaceous naevus; Sebaceous nevus
Parent terms: is a Epidermal nevus
Child terms with annotated genes: Linear nevus sebaceous (3)

Genes with this phenotype in their diseases (5):
- NRAS (NRAS proto-oncogene, GTPase): linear nevus sebaceous syndrome (OMIM:163200)
- SMO (smoothened, frizzled class receptor): Curry-Jones syndrome (OMIM:601707, 1/10)
- KRAS (KRas proto-oncogene, GTPase): linear nevus sebaceous syndrome (OMIM:163200)
- BRAF (B-Raf proto-oncogene, serine/threonine kinase): Syringocystadenoma papilliferum (ORPHA:840, occasional)
- HRAS (HRas proto-oncogene, GTPase): linear nevus sebaceous syndrome (OMIM:163200)
